Relations of Homo sapiens PAPSS2 in curated interaction databases, through Pathway Commons

PAPSS2 interacts with AGR2 (BioGRID) [PMID 30575818]; AHCY (BioGRID) [PMID 35831314]; APEX1 (BioGRID) [PMID 22863883]; APP (BioGRID) [PMID 21832049]; ARIH2 (BioGRID) [PMID 22863883]; ATP5F1A (BioGRID) [PMID 35831314]; ATXN2L (BioGRID) [PMID 35831314]; C8B (BioGRID) [PMID 33961781]; CEP19 (IntAct/BioGRID) [PMID 32296183]; CHMP4B (BioGRID) [PMID 31586073]; COLGALT1 (BioGRID) [PMID 35831314]; CTH (BioGRID) [PMID 26344197]; DAPK1 (IntAct/BioGRID) [PMID 29513927]; DNAJC18 (BioGRID) [PMID 35271311]; DNAJC7 (BioGRID) [PMID 35831314]; ECT2 (BioGRID) [PMID 31586073]; EFHD2 (BioGRID) [PMID 35831314]; EFTUD2 (BioGRID) [PMID 28515276]; FBXW7 (BioGRID) [PMID 33658012]; GDI2 (BioGRID) [PMID 35831314]; GGCT (BioGRID) [PMID 35831314]; GMPS (BioGRID) [PMID 35831314]; GSPT2 (BioGRID) [PMID 26344197]; GTF3C4 (BioGRID) [PMID 22863883]; HDAC2 (BioGRID) [PMID 30737378].
PAPSS2 interacts with HECTD1 (BioGRID) [PMID 33711283]; HNRNPA2B1 (BioGRID) [PMID 22863883, 35831314]; HNRNPD (BioGRID) [PMID 35831314]; HSF2BP (IntAct/BioGRID) [PMID 32296183]; INS (BioGRID) [PMID 32457219]; KCTD10 (BioGRID) [PMID 31280863]; KIF14 (BioGRID) [PMID 31586073]; MAP2K1 (BioGRID) [PMID 35831314]; MTHFD1 (BioGRID) [PMID 35831314]; MYC (BioGRID) [PMID 29467282]; OPTN (IntAct) [PMID 32814053]; PAPSS1 (IntAct/BioGRID) [PMID 28514442, 33961781]; PARP1 (BioGRID) [PMID 35013556]; PCNP (BioGRID) [PMID 33961781]; PLOD2 (BioGRID) [PMID 35831314]; PRKN (BioGRID) [PMID 35256949, 35509820]; PRPS2 (BioGRID) [PMID 33961781]; PTPN11 (BioGRID) [PMID 35831314]; RBM3 (BioGRID) [PMID 33961781]; RIC8A (BioGRID) [PMID 22863883]; RNF115 (BioGRID) [PMID 33961781]; RPN2 (BioGRID) [PMID 36168628]; SARAF (BioGRID) [PMID 33961781]; SNX17 (BioGRID) [PMID 35831314]; SPANXB1 (BioGRID) [PMID 33961781].
PAPSS2 interacts with STXBP2 (BioGRID) [PMID 35831314]; TAF1 (BIND) [PMID 12808131]; TBX18 (BioGRID) [PMID 33961781]; TEX101 (IntAct/BioGRID) [PMID 30097533]; TUBB2A (BioGRID) [PMID 22863883]; TXNRD1 (BioGRID) [PMID 22863883]; VHL (IntAct/BioGRID) [PMID 17353931]; WDR6 (IntAct/BioGRID) [PMID 28514442, 33961781].